Disease: Streptococcal pneumonia
Species: Homo sapiens
Database: DisGeNET, all sources
UMLS: C0155862
Class: Disease or Syndrome

Score 0.3 or more (6):
- MAPK1 (mitogen-activated protein kinase 1)
- DEFB4A (defensin beta 4A)
- CXCL8 (C-X-C motif chemokine ligand 8)
- MAPK3 (mitogen-activated protein kinase 3)
- MASP2 (MBL associated serine protease 2)
- SIRT1 (sirtuin 1)

Score 0.1 to 0.3 (1):
- C3 (complement C3)

Score below 0.1, mostly text-mined (93):
CRP PTAFR MBL2 CCL5 PROCR NLRP3 ACTB AGRP ANGPT2 STS CALCA CASP1 CDKN3 CEBPD CHI3L1 CRK MAPK14 CTAA1 DOCK3 ELANE F2RL1 GABPA HMGB1 IFNG IL1A
IL6 IL17A CXCL10 ITGAM LCN2 LEP LEPR LNPEP CXCL9 MT-CO1 MT-CO2 NFE2L2 GNE PEBP1 SERPINE1 SERPINB6 PKD1 PLG MED1 PPBP PTGS1 PTGS2 RPL22 CCL2 CCL17
CCL22 SELPLG TFF2 TFPI TLR2 TLR3 UROD AIMP2 NR1I2 SPHK1 ARTN HACD1 S1PR2 TRIP10 GRAP2 CAP1 SORBS1 AHSA1 IRAK3 BRD4 IL17RA RNF19A IBTK POLDIP2 IL37
PYCARD IL22 MBL3P ANGPTL4 IL17D TREM1 SLC52A1 ITLN1 MYDGF PGLYRP4 NLRC4 PGLYRP3 IL22RA2 MLKL IL27 IRGM POTEF MTCO2P12
